# KEAP1-NFE2L2 pathway

Organism: Homo sapiens
Source: Harmonizome dataset Reactome Pathways 2024
Set type: pathway
Association: protein-pathway associations from curated pathways
Measurement: association by literature curation

Genes (113):
ABCC1, ABCC3, ABCF2, ABCG2, ADRM1, AKT1, AKT2, AKT3, AMER1, AREG, ATF4, BACH1, BCL2, BCL2L1, BRCA1, BTRC, CCL2, CDKN1A, CDKN2A, CREBBP, CSNK2A1, CSNK2A2, CSNK2B, CUL1, CUL3,
CXCL8, DPP3, EGF, EIF2AK3, EP300, FBXL17, G6PD, GCLC, GCLM, GSK3B, GSR, GSTA1, GSTA3, HMOX1, IDH1, KEAP1, MAFG, MAFK, MAP1LC3B, ME1, MUL1, MYC, NFE2L2, NFKB1, NOTCH1,
NPLOC4, NQO1, PALB2, PDGFA, PGD, PRDX1, PRKAA2, PRKCD, PRKCI, PSMA1, PSMA2, PSMA3, PSMA4, PSMA5, PSMA6, PSMA7, PSMB1, PSMB2, PSMB3, PSMB4, PSMB5, PSMB6, PSMB7, PSMC1, PSMC2,
PSMC3, PSMC4, PSMC5, PSMC6, PSMD1, PSMD11, PSMD12, PSMD13, PSMD14, PSMD2, PSMD3, PSMD6, PSMD7, PSMD8, RBX1, RELA, RPS27A, SEM1, SESN1, SESN2, SKP1, SKP2, SLC7A11, SOD3, SP1,
SQSTM1, SRXN1, TALDO1, TKT, TRIM21, TXN, TXNRD1, UBA52, UBB, UBC, UFD1, VCP, WIPF1

Link: https://reactome.org/PathwayBrowser/#/R-HSA-9755511
